Organism: Homo sapiens
Source: Enrichr library Rummagene kinases
Set type: gene sets mined from supplementary tables of open-access papers
Resource: https://rummagene.com/

Genes (846):
AAAS ABCC1 ABL1 ABRAXAS1 ACD ACER2 ACTB ACTL6A ACTN4 ACTR2 ACTR3 ACTR5 ACTR8 ADAM11 ADPRS ADSL AEN AGPAT1 AHCY AKAP12 AKAP6 ALDH9A1 ANKRD1 ANKRD11 ANXA1
AP1G1 APBB1 APLF APPBP2 ARF1 ARID3A ARNT ARPC1A ARPC1B ARPC2 ARPC3 ARPC4 ARPC5 ASF1A ATAD5 ATF2 ATF7 ATM ATOX1 ATP5ME ATP5MJ ATP6V0A1 ATP6V0B ATP7A ATR
ATRIP ATRX AUNIP AURKA BABAM1 BABAM2 BAD BAG6 BAK1 BAP1 BARD1 BAX BCL2 BCL2L1 BCL2L11 BCL2L12 BCL2L2 BCL3 BCLAF1 BDH2 BID BLM BMI1 BNIP3L BOK
BRCA1 BRCA2 BRCC3 BRIP1 BRSK1 BTG2 BTG3 C1QTNF6 CAB39 CABIN1 CALU CARM1 CASP2 CASP9 CBX1 CBX2 CBX3 CBX4 CBX5 CBX8 CCAR2 CCN2 CCNA2 CCNB1 CCNB1IP1
CCNC CCND1 CCNE1 CCNE2 CCNH CCNL2 CD44 CD74 CDC14B CDC14C CDC25A CDC25C CDC5L CDCA7 CDIP1 CDK1 CDK2 CDK5RAP3 CDKN1A CDKN1B CDKN2D CEBPB CEBPG CENPS CENPS-CORT
CENPX CEP63 CEPT1 CETN2 CFAP410 CGAS CHEK1 CHEK2 CIDEB CIRSR CKS2 CLSPN CLU CNOT1 CNOT10 CNOT11 CNOT12 CNOT3 CNOT4 CNOT6 CNOT6L CNOT7 CNOT8 CNOT9 COG6
COMMD3-BMI1 COP1 COPB2 COPS2 COPS3 COPS4 COPS5 COPS6 COPS7A COPS7B COPS8 CRADD CREBBP CRIP1 CSDE1 CSNK1A1 CTCF CTDSPL CUL4A CUL4B CXADR CXCL1 CXCL2 CXCL3 CYB5A
CYBRD1 CYCS CYP51A1 CYREN DAB2 DAXX DBT DCLRE1C DDB1 DDB2 DDIAS DDIT4 DDX11 DDX11L8 DDX12P DDX18 DDX39B DDX5 DEK DHX9 DIS3 DNA2 DNAJA1 DONSON DSC2
DTL DTX3L DUSP5 DYRK1A DYRK2 DYRK3 E2F1 E2F4 E2F7 E2F8 EEF1E1 EFNB1 EGFR EGR1 EID3 EIF3L EIF4A1 EIF4E ELF4 ELL3 EME1 EME2 EML4 ENTPD1 EP300
EP400 EPHA2 EPS8L1 ERCC1 ERCC4 ERCC5 ERCC6 ESCO2 ESD EXO1 EYA3 FAAP20 FADS1 FAM168A FANCB FANCM FBH1 FBLN1 FBXO31 FBXO5 FGF2 FGFR4 FIGNL1 FLOT1 FMR1
FN1 FNIP2 FOXM1 FOXN3 FOXO3 FOXO4 FUS FZR1 GADD45A GALNT2 GCLC GDF11 GEN1 GGA3 GIGYF2 GLRX GM2A GOLGA4 GOLPH3 GPD2 GPS1 GRB2 GTF3C4 GTSE1 H1-0
H1-2 H1-4 H2AC18 H2AC19 H2AC4 H2AC8 H2AJ H2AX H2AZ1 H2AZ2 H2BC11 H2BC13 H2BC26 H2BC5 H4C1 H4C11 H4C12 H4C13 H4C14 H4C15 H4C16 H4C2 H4C3 H4C4 H4C5
H4C6 H4C8 H4C9 HBEGF HDAC10 HDAC7 HELB HELZ HERC2 HEXB HIBADH HIC1 HIPK1 HIPK2 HIRA HK1 HMGA1 HMGB1 HMOX1 HNMT HNRNPD HNRNPK HSD17B10 HSF1 HSF2
HTRA2 HUS1 ID1 IFNGR1 IFNGR2 IGFBP3 IKBKE IL10RB IL11RA ING2 ING4 INO80 INO80B INO80C INO80D INO80E INPP1 IRF2 ISG15 ITGB5 ITGB8 ITPKB KAT5 KDM1A KDM4D
KDM4E KDM4F KIF14 KIFC1 KLHDC3 KLHL15 KMT5A KRT13 LDHD LIG4 LIMS1 LINS1 LMNB1 LRBA LRP1 MAD2L2 MAPK14 MARK3 MAST2 MCL1 MCRS1 MDC1 MDM2 MDM4 MET
MGAT2 MIF MINK1 MITF MLH1 MLH3 MMS19 MND1 MNDA MOAP1 MOK MORF4L1 MPP3 MRE11 MRNIP MRPS11 MRPS26 MRPS35 MRPS9 MSH2 MSH3 MSH5 MSH6 MSX1 MSX2
MT1X MT2A MTA1 MUC1 MUS81 MYB MYD88 MYO5B MYO6 NACC2 NBN NDC1 NDEL1 NDRG1 NDUFB6 NEK1 NET1 NFRKB NFYB NHEJ1 NKX3-1 NMT1 NOP53 NPAS2 NPLOC4
NRP2 NSD2 NSMCE1 NSMCE2 NSMCE3 NSMCE4A NUDT16 NUDT16L1 NUP107 NUP133 NUP153 NUP155 NUP160 NUP188 NUP205 NUP210 NUP214 NUP35 NUP37 NUP42 NUP43 NUP50 NUP54 NUP58 NUP62
NUP85 NUP88 NUP93 NUP98 OARD1 OAZ1 OGG1 OTUB1 PAFAH1B3 PALB2 PARP1 PARP2 PARP3 PARP9 PARPBP PAXIP1 PAXX PBX1 PCBP4 PCDH1 PCGF2 PCK2 PCLAF PCNA PCYT2
PDCD10 PDCD2 PDCD5 PDE4DIP PDGFRL PDHA1 PFN1 PHC1 PHC2 PHC3 PHF1 PHF20 PHF3 PHLDA1 PHLDA3 PIAS1 PIAS2 PIAS4 PIDD1 PIK3R1 PLK1 PLK2 PLK3 PMAIP1 PML
PNKP POFUT1 POLB POLD1 POLD2 POLD3 POLD4 POLE POLE2 POLE3 POLE4 POLH POLI POLK POLL POLM POLQ POLR2A POLR2F POM121 POM121B POM121C POT1 PPA1 PPM1D
PPP1R10 PPP2CA PPP3CA PPP4C PPP4R2 PRDX4 PRKAB1 PRKAB2 PRKACA PRKCD PRKD2 PRKDC PRMT1 PRPF19 PRSS23 PSMA1 PSMA2 PSMA3 PSMA4 PSMA5 PSMA6 PSMA7 PSMB1 PSMB10 PSMB2
PSMB3 PSMB4 PSMB5 PSMB6 PSMB7 PSMB8 PSMB9 PSMC1 PSMC2 PSMC3 PSMC3IP PSMC4 PSMC5 PSMC6 PSMD1 PSMD10 PSMD11 PSMD12 PSMD13 PSMD14 PSMD2 PSMD3 PSMD4 PSMD5 PSMD6
PSMD7 PSMD8 PSMD9 PSME1 PSME2 PSME3 PSME4 PSMF1 PTGER4 PTGFRN PTPN18 PTPRK PTTG1IP PYHIN1 RAB11B RAB1B RAB1C RAB2A RAB6A RAB6C RAB6D RAB7A RAB9A RABGGTB RAD1
RAD17 RAD18 RAD21 RAD23A RAD23B RAD50 RAD51 RAD51AP1 RAD51B RAD51C RAD51D RAD52 RAD54B RAD54L RAD9A RAD9B RAE1 RANBP2 RAP2A RB1 RBBP6 RBBP8 RBL1 RBL2 RBM3
RBM5 RBM6 RBX1 RCHY1 REC8 RECQL5 REV1 REV3L RFC1 RFC2 RFC3 RFC4 RFC5 RFWD3 RHNO1 RHOB RHOBTB3 RHOD RIF1 RIN2 RING1 RINT1 RMI1 RMI2 RNF168
RNF169 RNF2 RNF8 RPA1 RPA2 RPA3 RPL26 RPL26L1 RPL7A RPS27A RPS27L RPS3 RPS6KA3 RPS6KB1 RTEL1 RUFY3 RUVBL1 SAMHD1 SCD SCMH1 SEC13 SEC22A SEC23A SEH1L SEM1
SEMA3B SEMA4D SEMA7A SERPINB6 SESN2 SETD2 SETMAR SFN SGCB SHISA5 SHLD1 SHLD2 SHLD3 SIAH1 SIRT1 SIRT5 SKIL SLC31A2 SLC35B1 SLC9A6 SLF1 SLF2 SLX1A SLX1B SLX4
SMARCAD1 SMARCAL1 SMC1A SMC3 SMC5 SMC6 SMCHD1 SMYD2 SNAI1 SNAI2 SNW1 SNX8 SOD1 SOX4 SP100 SP3 SPIDR SPIRE1 SPIRE2 SPRED1 SPRED2 SPRTN SSBP1 SSR3 STAG1
STAG2 STAT3 STAT5B SUMO1 SUMO2 SUMO3 SUOX SYF2 SYNC TAF10 TAF1C TAF9 TAF9B TAOK1 TAOK2 TAOK3 TBCA TCEA2 TCF7L2 TDG TDP1 TDP2 TERF1 TERF2 TERF2IP
TEX19 TFAP4 TFDP1 TFDP2 TFDP3 TFIP11 TFPI2 TFPT TGFB3 THOC1 THOC5 TIA1 TIGAR TIMELESS TLE1 TMEM109 TMEM161A TNFRSF10A TNFRSF10B TNFRSF10C TNFRSF10D TNFRSF1A TOP2A TOP2B TOP3A
TOP3B TOPBP1 TOPORS TP53 TP53BP1 TP73 TPM1 TPR TPT1 TPT1P8 TRAF6 TREX1 TRIAP1 TRIM25 TRIM28 TRIM32 TRIP12 TRIP13 TWF1 TXNRD2 UBA52 UBA7 UBB UBC UBE2B
UBE2I UBE2L6 UBE2N UBE2NL UBE2V2 UBN1 UBR2 UBR5 UFD1 UGCG UIMC1 USP1 USP10 USP28 USP43 USP47 VASP VCP VDAC3 VIM WAC WDR48 WDR70 WDR76 WEE1
WRAP53 WRN XPA XPC XRCC1 XRCC2 XRCC3 XRCC4 XRCC5 XRCC6 YJU2 YWHAB YWHAE YWHAG YWHAH YWHAQ YWHAZ YY1 ZBTB7A ZMPSTE24 ZNF385A

Gene set: PMC8665414-NIHMS1760956-supplement-3.xlsx-A - DDR Genes Enrichment-External Gene Name DDR1
Study: PMC8665414
